NONMMUG000475
Mus musculus, miEAA, NPInter precursor

microRNAs (7):
- mmu-mir-145a
- mmu-mir-148a
- mmu-mir-148b
- mmu-mir-150
- mmu-mir-152
- mmu-mir-223
- mmu-mir-421
